Organism: Homo sapiens
Source: Harmonizome dataset DisGeNET Gene-Phenotype Associations
Set type: phenotype
Association: gene-phenotype associations curated from genetic association studies
Measurement: genetic association by data aggregation from genome-wide association and other genetic association studies

Genes (42):
ADAR AGTPBP1 ARFGEF2 ARX ATP1A3 BSCL2 C19orf12 C9orf72 CARS2 CHCHD10 COL4A1 DDX3X FUS GAN GBE1 GJA1 GLB1 HINT1 IFIH1 ITM2B LIMS2 LMNB1 LRP4 MT-ATP6 NAXE
NDUFS3 NEK1 NEXMIF NUP62 PMP22 PNP POMT1 SARDH SLC19A3 SQSTM1 ST3GAL5 TARDBP TBCD TBK1 TNFRSF11A UCHL1 VCP

Gene set: Quadriparesis
Link: https://www.disgenet.org/browser/0/1/0/C0270790
